Organism: Homo sapiens
Source: DSigDB
Evidence: text mining of abstracts

Genes named with it (1):
- GCH1 (GTP cyclohydrolase 1): PMID 20232137, 20638419, 22384032, 23391905, 23807548

Compound: benserazide
